# L-glutamate gamma-semialdehyde dehydrogenase (NAD+) activity

Organism: Danio rerio
Source: Gene Ontology annotations
Aspect: molecular function
Evidence codes: IBA biological aspect of ancestor; IEA electronic annotation

L-glutamate 5-semialdehyde + NAD+ + H2O = L-glutamate + NADH + 2 H+.

Genes annotated directly (1):
- aldh4a1 (aldehyde dehydrogenase 4 family, member A1): enables, IEA; IBA

Identifier: GO:0003842
Parent terms: is a aldehyde dehydrogenase (NAD+) activity
